Organism: Candida albicans SC5314
Source: Gene Ontology annotations
Aspect: molecular function
Evidence codes: IBA biological aspect of ancestor

Genes annotated directly (1):
- ARO1 (Aro1p): enables, IBA

GO term: shikimate kinase activity
Catalysis of the reaction: ATP + shikimate = 3-phosphoshikimate + ADP + 2 H+.
Identifier: GO:0004765
Parent terms: is a kinase activity; is a phosphotransferase activity, alcohol group as acceptor
